Gene list: MP:0001845 abnormal inflammatory response
Species: Mus musculus
Database: Enrichr library MGI Mammalian Phenotype 2017
Set type: genes associated with a phenotype

Genes (66):
- Nfkb1 (nuclear factor of kappa light polypeptide gene enhancer in B cells 1, p105)
- Elf4 (E74 like ETS transcription factor 4)
- Msh2 (mutS homolog 2)
- Il6st (interleukin 6 signal transducer)
- Itgal (integrin alpha L)
- Alox5 (arachidonate 5-lipoxygenase)
- Phf11 (PHD finger protein 11)
- Tlr4 (toll-like receptor 4)
- Rbl1 (RB transcriptional corepressor like 1)
- Nipbl (NIPBL cohesin loading factor)
- Hck (Hck proto-oncogene, Src family tyrosine kinase)
- Ptpn2 (protein tyrosine phosphatase, non-receptor type 2)
- Kera (keratocan)
- Slc37a4 (solute carrier family 37 (glucose-6-phosphate transporter), member 4)
- Socs1 (suppressor of cytokine signaling 1)
- Il10 (interleukin 10)
- Gcnt1 (glucosaminyl (N-acetyl) transferase 1, core 2)
- Tnfaip3 (tumor necrosis factor, alpha-induced protein 3)
- Mif (macrophage migration inhibitory factor (glycosylation-inhibiting factor))
- Tnf (tumor necrosis factor)
- Sftpa1 (surfactant associated protein A1)
- Il1r1 (interleukin 1 receptor, type I)
- C3 (complement component 3)
- Mmp2 (matrix metallopeptidase 2)
- Ncf1 (neutrophil cytosolic factor 1)
- Lum (lumican)
- Clca1 (chloride channel accessory 1)
- Cyld (CYLD lysine 63 deubiquitinase)
- Sash3 (SAM and SH3 domain containing 3)
- Ptges (prostaglandin E synthase)
- Ffar2 (free fatty acid receptor 2)
- Ccl1 (C-C motif chemokine ligand 1)
- Gnas (GNAS complex locus)
- Plcg2 (phospholipase C, gamma 2)
- Runx3 (runt related transcription factor 3)
- Prg2 (proteoglycan 2, bone marrow)
- Ciita (class II transactivator)
- Ifnar1 (interferon (alpha and beta) receptor 1)
- Il6 (interleukin 6)
- Nos2 (nitric oxide synthase 2, inducible)
- Plg (plasminogen)
- Crh (corticotropin releasing hormone)
- Ptpn6 (protein tyrosine phosphatase, non-receptor type 6)
- Foxp3 (forkhead box P3)
- Fgr (FGR proto-oncogene, Src family tyrosine kinase)
- Ptgdr2 (prostaglandin D2 receptor 2)
- Stat4 (signal transducer and activator of transcription 4)
- Il6ra (interleukin 6 receptor, alpha)
- Adora2b (adenosine A2b receptor)
- Tbk1 (TANK-binding kinase 1)
- Anxa5 (annexin A5)
- Ifng (interferon gamma)
- C8ORF44-SGK3
- Ankrd2 (ankyrin repeat domain 2)
- Parp1 (poly (ADP-ribose) polymerase family, member 1)
- Mmp8 (matrix metallopeptidase 8)
- Mgat5 (mannoside acetylglucosaminyltransferase 5)
- Lyn (Lyn proto-oncogene, Src family tyrosine kinase)
- Npy1r (neuropeptide Y receptor Y1)
- Timd2 (T cell immunoglobulin and mucin domain containing 2)
- Spp1 (secreted phosphoprotein 1)
- Rabgef1 (RAB guanine nucleotide exchange factor (GEF) 1)
- Pik3cg (phosphatidylinositol-4,5-bisphosphate 3-kinase catalytic subunit gamma)
- Cpa3 (carboxypeptidase A3, mast cell)
- P2rx7 (purinergic receptor P2X, ligand-gated ion channel, 7)
- Itgam (integrin alpha M)
